Relations of Homo sapiens CCL5 in MSigDB transcription factor motif sets, through Pathway Commons

CCL5 has its expression controlled by IRF1; MYB; REL; RELA; STAT5A; STAT5B.